mettl3
Danio rerio, FishEnrichr library GO Biological Process 2018

Set type: genes annotated to a Gene Ontology biological process

Genes (53):
aifm2, anp32a, anp32b, apex1, bida, birc6, bmp10, bmp15, bmp16, bmp7a, bmp7b, dusp1, dusp6, epha2a, epha2b, ephb3a, ephb4a, ephb4b, gcga, gcgb, gdf10a, gdf10b, gdf11, hdr, LOC100329589,
mertka, nme3, nme4, ntrk2a, ntrk2b, ntrk3b, pimr169, pimr175, pimr177, pimr179, pimr186, pimr187, pimr188, pimr191, pimr196, pimr197, pmaip1, ppid, prl, sf3b1, si:ch211-160d20, si:ch211-261n11, si:dkey-40m6, tgfb1a, tgfb1b,
tradd, trim69, yap1
